# EIF5AL1

Organism: Homo sapiens
Source: Harmonizome dataset Pathway Commons Protein-Protein Interactions
Set type: interacting protein
Association: protein-protein associations from low-throughput or high-throughput protein-protein interaction data
Measurement: association by data aggregation

eukaryotic translation initiation factor 5A-like 1.  (NCBI Entrez Gene Database, 143244)

Genes (89):
- ADAR (adenosine deaminase RNA specific)
- ALDOA (aldolase, fructose-bisphosphate A)
- ATP5F1B (ATP synthase F1 subunit beta)
- BASP1 (brain abundant membrane attached signal protein 1)
- CALM1 (calmodulin 1)
- CALR (calreticulin)
- CCT5 (chaperonin containing TCP1 subunit 5)
- CFL1 (cofilin 1)
- CIAO2B (cytosolic iron-sulfur assembly component 2B)
- CKB (creatine kinase B)
- DHX30 (DExH-box helicase 30)
- DHX9 (DExH-box helicase 9)
- EEF1A1 (eukaryotic translation elongation factor 1 alpha 1)
- EEF1A1P5 (eukaryotic translation elongation factor 1 alpha 1 pseudogene 5)
- EEF1A2 (eukaryotic translation elongation factor 1 alpha 2)
- EEF2 (eukaryotic translation elongation factor 2)
- EIF5A (eukaryotic translation initiation factor 5A)
- EIF5A2 (eukaryotic translation initiation factor 5A2)
- ENO1 (enolase 1)
- FLNB (filamin B)
- GAPDH (glyceraldehyde-3-phosphate dehydrogenase)
- H1-1 (H1.1 linker histone, cluster member)
- H1-6 (H1.6 linker histone, cluster member)
- HNRNPA0 (heterogeneous nuclear ribonucleoprotein A0)
- HNRNPA1 (heterogeneous nuclear ribonucleoprotein A1)
- HNRNPA2B1 (heterogeneous nuclear ribonucleoprotein A2/B1)
- HNRNPA3 (heterogeneous nuclear ribonucleoprotein A3)
- HNRNPAB (heterogeneous nuclear ribonucleoprotein A/B)
- HNRNPC (heterogeneous nuclear ribonucleoprotein C)
- HNRNPD (heterogeneous nuclear ribonucleoprotein D)
- HNRNPH1 (heterogeneous nuclear ribonucleoprotein H1)
- HNRNPH2 (heterogeneous nuclear ribonucleoprotein H2)
- HNRNPK (heterogeneous nuclear ribonucleoprotein K)
- HNRNPL (heterogeneous nuclear ribonucleoprotein L)
- HNRNPR (heterogeneous nuclear ribonucleoprotein R)
- HNRNPU (heterogeneous nuclear ribonucleoprotein U)
- HSP90AA1 (heat shock protein 90 alpha family class A member 1)
- HSP90AB1 (heat shock protein 90 alpha family class B member 1)
- HSPD1 (heat shock protein family D (Hsp60) member 1)
- IGF2BP1 (insulin like growth factor 2 mRNA binding protein 1)
- ILF2 (interleukin enhancer binding factor 2)
- ILF3 (interleukin enhancer binding factor 3)
- IRS4 (insulin receptor substrate 4)
- LDHB (lactate dehydrogenase B)
- MARCKS (myristoylated alanine rich protein kinase C substrate)
- MATR3 (matrin 3)
- MDH2 (malate dehydrogenase 2)
- MIF (macrophage migration inhibitory factor)
- MYH10 (myosin heavy chain 10)
- MYH14 (myosin heavy chain 14)
- MYH9 (myosin heavy chain 9)
- MYL6 (myosin light chain 6)
- MYO1C (myosin IC)
- NPM1 (nucleophosmin 1)
- PABPC1 (poly(A) binding protein cytoplasmic 1)
- PABPC4 (poly(A) binding protein cytoplasmic 4)
- PAICS (phosphoribosylaminoimidazole carboxylase and phosphoribosylaminoimidazolesuccinocarboxamide synthase)
- PCBP1 (poly(rC) binding protein 1)
- PCBP2 (poly(rC) binding protein 2)
- PCBP3 (poly(rC) binding protein 3)
- PFN1 (profilin 1)
- PGAM1 (phosphoglycerate mutase 1)
- PGAM2 (phosphoglycerate mutase 2)
- PGAM4 (phosphoglycerate mutase family member 4)
- PGK1 (phosphoglycerate kinase 1)
- PIK3CA (phosphatidylinositol-4,5-bisphosphate 3-kinase catalytic subunit alpha)
- PIK3R2 (phosphoinositide-3-kinase regulatory subunit 2)
- PPIA (peptidylprolyl isomerase A)
- PPP1CA (protein phosphatase 1 catalytic subunit alpha)
- PPP1CB (protein phosphatase 1 catalytic subunit beta)
- PPP1CC (protein phosphatase 1 catalytic subunit gamma)
- PRDX6 (peroxiredoxin 6)
- PTBP1 (polypyrimidine tract binding protein 1)
- PTMA (prothymosin alpha)
- RBMX (RNA binding motif protein X-linked)
- RPL28 (ribosomal protein L28)
- RPS18 (ribosomal protein S18)
- RPSA (ribosomal protein SA)
- SNRPF (small nuclear ribonucleoprotein polypeptide F)
- SYNCRIP (synaptotagmin binding cytoplasmic RNA interacting protein)
- TPI1 (triosephosphate isomerase 1)
- TUBA4A (tubulin alpha 4a)
- TUBB (tubulin beta class I)
- UBC (ubiquitin C)
- YBX1 (Y-box binding protein 1)
- YWHAB (tyrosine 3-monooxygenase/tryptophan 5-monooxygenase activation protein beta)
- YWHAE (tyrosine 3-monooxygenase/tryptophan 5-monooxygenase activation protein epsilon)
- YWHAQ (tyrosine 3-monooxygenase/tryptophan 5-monooxygenase activation protein theta)
- YWHAZ (tyrosine 3-monooxygenase/tryptophan 5-monooxygenase activation protein zeta)

Link: http://www.ncbi.nlm.nih.gov/gene/143244
